TCEAL6 (Homo sapiens): relations recorded in curated interaction databases

TCEAL6 interacts with SMAD2 (IntAct) [PMID 20195357].